# positive regulation of hippo signaling

Organism: Homo sapiens
Source: Gene Ontology annotations
Aspect: biological process
Evidence codes: IBA biological aspect of ancestor; IDA direct assay; IEA electronic annotation; IMP mutant phenotype; ISS sequence or structural similarity

Any process that activates or increases the frequency, rate or extent of hippo signaling.

Genes annotated directly (12):
- AARS1 (alanyl-tRNA synthetase 1): involved in, IDA PMID:38512451
- ARRDC3 (arrestin domain containing 3): involved in, IMP PMID:24114784; IMP PMID:29364502
- CORO7 (coronin 7): involved in, IMP PMID:33162394; IBA
- DLG5 (discs large MAGUK scaffold protein 5): involved in, IMP PMID:28169360
- MAP4K4 (mitogen-activated protein kinase kinase kinase kinase 4): involved in, IDA PMID:26437443; IDA PMID:32640226
- PRP4K (pre-mRNA processing factor kinase PRP4K): involved in, IDA PMID:29695716
- SFN (stratifin): involved in, ISS; IEA
- SOX11 (SRY-box transcription factor 11): involved in, ISS; IEA
- STK3 (serine/threonine kinase 3): acts upstream of or within, IDA PMID:22292086 | involved in, IEA
- STK4 (serine/threonine kinase 4): acts upstream of or within, IDA PMID:22292086 | involved in, IEA
- TIAL1 (TIA1 cytotoxic granule associated RNA binding protein like 1): involved in, IMP PMID:33203680
- YWHAE (tyrosine 3-monooxygenase/tryptophan 5-monooxygenase activation protein epsilon): involved in, IDA PMID:11118213

Genes annotated directly: involved in, IBA (6):
IQCJ-SCHIP1, FRMD6, PTPN21, FRMD1, PTPN14, SCHIP1

Identifier: GO:0035332
Synonyms: positive regulation of hippo signaling pathway
Parent terms: is a regulation of hippo signaling; is a positive regulation of intracellular signal transduction
Regulates: positively regulates hippo signaling
